Set: mildly
Species: Homo sapiens
Database: Harmonizome dataset GeneRIF Biological Term Annotations
Set type: biological term
Association: gene-biological term associations from literature-supported statements describing functions of genes
Measurement: association by literature curation

Genes (52):
- TGM1 (transglutaminase 1)
- PPARGC1A (PPARG coactivator 1 alpha)
- TERT (telomerase reverse transcriptase)
- MTHFR (methylenetetrahydrofolate reductase)
- COL18A1 (collagen type XVIII alpha 1 chain)
- NPPB (natriuretic peptide B)
- SRC (SRC proto-oncogene, non-receptor tyrosine kinase)
- MIR155 (microRNA 155)
- SERPINE1 (serpin family E member 1)
- COL4A2 (collagen type IV alpha 2 chain)
- MSX1 (msh homeobox 1)
- IL10 (interleukin 10)
- IGF1R (insulin like growth factor 1 receptor)
- VEGFA (vascular endothelial growth factor A)
- FTL (ferritin light chain)
- COL4A1 (collagen type IV alpha 1 chain)
- CST3 (cystatin C)
- NR3C2 (nuclear receptor subfamily 3 group C member 2)
- IGF1 (insulin like growth factor 1)
- TP53 (tumor protein p53)
- GOT1 (glutamic-oxaloacetic transaminase 1)
- F5 (coagulation factor V)
- GPT (glutamic--pyruvic transaminase)
- TSHR (thyroid stimulating hormone receptor)
- NFATC1 (nuclear factor of activated T cells 1)
- LOX (lysyl oxidase)
- MET (MET proto-oncogene, receptor tyrosine kinase)
- NIPAL4 (NIPA like domain containing 4)
- FOXE3 (forkhead box E3)
- SGSH (N-sulfoglucosamine sulfohydrolase)
- SMAD3 (SMAD family member 3)
- AGT (angiotensinogen)
- PPARG (peroxisome proliferator activated receptor gamma)
- MPO (myeloperoxidase)
- TEP1 (telomerase associated protein 1)
- CFTR (CF transmembrane conductance regulator)
- CD36 (CD36 molecule (CD36 blood group))
- APP (amyloid beta precursor protein)
- CASR (calcium sensing receptor)
- CAMK2G (calcium/calmodulin dependent protein kinase II gamma)
- STAT3 (signal transducer and activator of transcription 3)
- HSPD1 (heat shock protein family D (Hsp60) member 1)
- FANCA (FA complementation group A)
- CD5 (CD5 molecule)
- BCAS2 (BCAS2 pre-mRNA processing factor)
- SF1 (splicing factor 1)
- CRP (C-reactive protein)
- ALPL (alkaline phosphatase, biomineralization associated)
- KLK3 (kallikrein related peptidase 3)
- TFRC (transferrin receptor)
- TXN (thioredoxin)
- TEK (TEK receptor tyrosine kinase)
